Organism: Xenopus laevis
Source: Alliance of Genome Resources disease annotations
Evidence codes: IEA electronic annotation

Associated genes (2):
- trip12.L (thyroid hormone receptor interactor 12 L homeolog): implicated via orthology, IEA based on TRIP12 (Hsa)
- trip12.S (thyroid hormone receptor interactor 12 S homeolog): implicated via orthology, IEA based on TRIP12 (Hsa)

Disease: Clark-Baraitser syndrome
An autosomal dominant intellectual developmental disorder that has material basis in heterozygous mutation in the TRIP12 gene on chromosome 2q36.
Identifier: DOID:0080234
Synonyms: autosomal dominant intellectual disability 49; autosomal dominant mental retardation 49; Baraitser Syndrome; CLABARS; MRD49
Parent terms: is a autosomal dominant intellectual developmental disorder; is a hydrocephalus; is a syndrome; is a Facies; is a Growth Disorders; is a obesity
